Phenotype: abnormal endolymphatic duct morphology
Species: Mus musculus
Database: Mouse Genome Informatics, Mammalian Phenotype annotations of single-gene genotypes
Description: any structural anomaly of the small membranous canal, connecting with both saccule and utricle of the membranous labyrinth, passing through the aqueduct of vestibule, and terminating in the endolymphatic sac
Identifier: MP:0006011
Synonyms: abnormal ductus endolymphaticus morphology
Parent terms: is a abnormal vestibular labyrinth morphology
Child terms with annotated genes: absent endolymphatic duct (11); dilated endolymphatic duct (12); absent endolymphatic sac (6); dilated endolymphatic sac (5); small endolymphatic duct (7); abnormal endolymphatic sac topology (1)

Genes whose perturbation gives this phenotype (16):
- Eya1 (EYA transcriptional coactivator and phosphatase 1): Eya1<tm1Rilm>/Eya1<tm1Rilm> PMID:16916509; Eya1<bor>/Eya1<tm1Rilm> PMID:18678597
- Fgfr2 (fibroblast growth factor receptor 2): Fgfr2<tm1.1Dsn>/Fgfr2<tm1.1Dsn> PMID:10631169
- Gata3 (GATA binding protein 3): Gata3<tm1Gsv>/Gata3<tm1Gsv> PMID:11135239; Gata3<tm2Gsv>/Gata3<tm2Gsv> PMID:11135239
- Hmx2 (H6 homeobox 2): Hmx3/Hmx2<tm3Tlu>/Hmx3/Hmx2<tm3Tlu> PMID:15363417
- Hmx3 (H6 homeobox 3): Hmx3/Hmx2<tm3Tlu>/Hmx3/Hmx2<tm3Tlu> PMID:15363417
- Lmo4 (LIM domain only 4): Lmo4<tm1Gan>/Lmo4<tm1Gan> PMID:19913004
- Mafb (MAF bZIP transcription factor B): Mafb<kr>/Mafb<kr> PMID:4758758
- Nr4a3 (nuclear receptor subfamily 4, group A, member 3): Nr4a3<tm1Omc>/Nr4a3<tm1Omc> PMID:11784868
- Pax2 (paired box 2): Pax2<tm1Pgr>/Pax2<tm1Pgr> PMID:15242798; Pax2<tm1Pgr>/Pax2<tm1Pgr> PMID:16916509
- Pax3 (paired box 3): Pax3<Sp>/Pax3<Sp> PMID:5912439
- pr (porcine tail): pr/pr
- Six1 (sine oculis-related homeobox 1): Six1<tm1Kwk>/Six1<tm1Kwk> PMID:14695375
- Slc26a4 (solute carrier family 26, member 4): Slc26a4<tm1.1Dontu>/Slc26a4<tm1.1Dontu> PMID:23755160
- Smg9 (SMG9 nonsense mediated mRNA decay factor): Smg9<tm1b(EUCOMM)Wtsi>/Smg9<tm1b(EUCOMM)Wtsi>
- Sox9 (SRY (sex determining region Y)-box 9): Sox9<tm1.2Ksec>/Sox9<+> PMID:36343245
- Tbx1 (T-box 1): Tbx1<tm1Bld>/Tbx1<tm1Bld> PMID:23971992

Further genes annotated to more specific terms (19):
- Atp6v0a4 (ATPase, H+ transporting, lysosomal V0 subunit A4)
- Sig (sightless)
- Zeb1 (zinc finger E-box binding homeobox 1)
- Lmx1a (LIM homeobox transcription factor 1 alpha)
- Shh (sonic hedgehog signaling molecule)
- Wt (waltzer-type)
- Foxi1 (forkhead box I1)
- Traf6 (TNF receptor-associated factor 6)
- Cachd1 (cache domain containing 1)
- Atp6v1b1 (ATPase, H+ transporting, lysosomal V1 subunit B1)
- Dlx5 (distal-less homeobox 5)
- Pou3f4 (POU domain, class 3, transcription factor 4)
- Efnb2 (ephrin B2)
- Slc25a13 (solute carrier family 25 (mitochondrial carrier, adenine nucleotide translocator), member 13)
- Gbx2 (gastrulation brain homeobox 2)
- Hoxa1 (homeobox A1)
- mix
- Vangl2 (VANGL planar cell polarity 2)
- Fgf3 (fibroblast growth factor 3)
